# zymogen activation

Organism: Homo sapiens
Source: Harmonizome dataset GO Biological Process Annotations 2023
Set type: biological process
Association: gene-biological process associations from curated gene annotations
Measurement: association by literature curation

The proteolytic processing of an inactive enzyme to an active form. (Gene Ontology, GO_0031638)

Genes (46):
ASPH C1RL VSIR APAF1 CTSL GGT1 CTSH PLAU CASP9 FGA CASP8 PERP CIDEB BAK1 GRIN2A CYCS OMA1 F9 PRSS3 KLK1 THBD FURIN CUZD1 C1R IFI16
HGFAC PGK1 TBC1D10A BAD CD5L PLAT FGB APOH FGG MASP1 KLKB1 CYFIP2 NLRC4 PRSS12 MMP14 RIPK2 GGT2P F12 F11 FADD LGMN

Link: http://amigo.geneontology.org/amigo/term/GO_0031638
